# NR1D1 (nuclear receptor subfamily 1 group D member 1)

Organism: Homo sapiens
Source: ChEA3 tissue library, liver
Content: genes co-expressed with the factor in samples of this tissue

Co-expressed genes (300):
NR1D2 BHLHE40 KRTAP5-6 PATL1 PER3 HLF ABCC2 TRIB1 MED28P8 UBQLNL ETS2 RP11-776A13.2 NHERF2 AFM TRAJ22 NPM1P25 RP11-274B21.3 SERPING1 TPT1P7 MAGOH2P RP11-101E5.7 ARK2C FAM110C RHOB KRTAP5-3
ALDH7A1 OR52N4 RP5-966M1.6 RP5-837I24.5 RP11-147I3.1 CYP3A5 RP11-261C10.7 UBALD1 GORASP1 GABRB2 JAG1 FHIP1B CHAD KRT71 PABPC1P7 RP11-1113L8.6 CYP2E1 ARMC8P1 TRBV21-1 C1S DGKZP1 ISCA1P3 RPS15AP7 ATP5MFP6 TEF
MCCC2 PPARGC1A SLC17A4 MTRNR2L2 ACSM2A AC006335.2 LGALS8 DRD1 RPL35P6 MAP3K14 RPS29P20 RP11-463C14.1 RP11-517P14.7 CTD-2550O8.7 CYP4V2 TRGVA LCN6 RP11-274B21.4 ST13P20 RP11-622A1.1 MAOB RP11-68E19.1 GADD45B MRPS18CP4 TOLLIP
RP11-466C23.5 TEX38 ADGRB3 SYNPO RFFL RORA STIM1 TNS2 MASP1 CHRNA10 CYP3A51P HOXB9 GPIHBP1 PSMC1P5 CPN2 CYGB RP11-613M10.9 AXIN2 BTG4 CYP4A22 PLIN4 USP50 ELOVL2 HLA-U RPL31P57
PTPN3 TMEM198B CD300LG TRAJ20 RPL7L1P3 PFKFB1 ARRDC5 PRR22 ZCCHC14 RP5-837I24.1 ATXN7 RP11-430H12.2 BANF1P2 RP13-650G11.1 CYP21A1P HMGB3P24 ACSM2B IFNGR1 AC009133.23 PC UTS2B CHRD AC023283.1 ACSL5 CTD-2021A8.3
TRBV10-1 NT5CP1 IRF5 MYO1B TBC1D8 RP11-62H7.2 HSD17B4 ITIH4 RP11-132A1.6 RPL13AP17 RP11-344N10.4 XRCC6P3 BHMT2 PERP RP11-611O2.2 CYP2C9 HMGB1P7 MTSS2 C1R ITIH3 RP11-467I20.3 EXOC3L1 PLET1 RP11-467H10.1 SEC24B
NOP56P3 DNAJC19P5 PXDC1 ASCL2 POU6F1 RP11-481H12.1 A1CF RP11-50D9.4 TRBV6-2 SLC25A22 MTATP6P26 RERGL DOCK5 FMO3 PECR TMCO6 AZGP1P1 RP11-347C12.1 BLNK AC096582.9 CTB-47B8.1 VEGFD TST NQO1 DUX4L27
KDM2A OAF MCOLN2 MLXIPL CRABP2 OLFM5P MS4A14 ACOT12 MAPRE3 TRBV5-1 DTX1 RPL36AP43 ATP5PDP2 DYNC1I2P1 ARHGEF10L POR TAF6L MROH5 TRBV4-1 NPC1L1 SGPL1 CPSF7 RP11-214K3.5 SUGCT RP11-809N8.5
RP11-290P14.2 UPB1 FAM47E PPP1R3B PNPLA7 ELOCP29 AC092566.1 RP11-471L13.3 CTC-281F24.3 RPL9P29 CSTL1 AL022345.10 CYP2C8 D2HGDH RETSAT PROKR2 SLC6A16 ACOX2 RP11-710M11.1 TRBV20-1 TRAF1 AZGP1 GK FBXO31 CLMN
RP11-109N23.6 ADAMTS13 HNRNPA1P66 NADK2 DCST2 SLC68A2P GSDMB ENPEP CYP4A11 CYP2D8P GBP1 RP11-927P21.12 DCLK2 PHAF1 NANOGP6 ABCA6 BOK ABCA9 CXorf65 RHBDD2 PARP14 SORBS2 AKR1C6P PRDX3P4 XAF1
SIRT3 KLKB1 ALDH4A1 RP5-1052I5.2 PHF2 SALL1 ICOSLG RP11-175B9.3 RP11-8L18.2 METTL25B IL4R CYP27A1 GPRIN3 CXCL12 RP11-609L3.2 LRRFIP1 CYP4F3 RP11-295K3.1 FAT1 AC004066.2 F9 RPSAP70 PITPNM2 EPB41L4B CFB
HPR CTB-96E2.2 AC005077.14 DECR2 F5 TRIM15 EGR1 SLC47A1 RALGDS CSAD ADHFE1 KLF11 C1orf115 ACCS CYP4F2 BDH1 OCLM SLC22A10 BCL3 SHROOM1 HSPE1P25 SHC2 RP11-271K11.1 AADACL3 IL1RN
